ETV3 (ETS variant transcription factor 3)
Homo sapiens, TFLink, small-scale evidence

Targets (3):
- MMP1 (matrix metallopeptidase 1): inferred by curator [TRRUST]; PMID 29087512, 10913304
- NFKB1 (nuclear factor kappa B subunit 1): inferred by curator [TRRUST]; PMID 29087512, 18025162
- RELA (RELA proto-oncogene, NF-kB subunit): inferred by curator [TRRUST]; PMID 29087512, 18025162
